Padsevonil
Homo sapiens, Probes & Drugs

Targets (19):
- GABRA1 (gamma-aminobutyric acid type A receptor subunit alpha1): partial agonist; drug target
- GABRA2 (gamma-aminobutyric acid type A receptor subunit alpha2): partial agonist; drug target
- GABRA3 (gamma-aminobutyric acid type A receptor subunit alpha3): partial agonist; drug target
- GABRA4 (gamma-aminobutyric acid type A receptor subunit alpha4): partial agonist; drug target
- GABRA5 (gamma-aminobutyric acid type A receptor subunit alpha5): partial agonist; drug target
- GABRA6 (gamma-aminobutyric acid type A receptor subunit alpha6): partial agonist; drug target
- GABRB1 (gamma-aminobutyric acid type A receptor subunit beta1): partial agonist; drug target
- GABRB2 (gamma-aminobutyric acid type A receptor subunit beta2): partial agonist; drug target
- GABRB3 (gamma-aminobutyric acid type A receptor subunit beta3): partial agonist; drug target
- GABRD (gamma-aminobutyric acid type A receptor subunit delta): partial agonist; drug target
- GABRE (gamma-aminobutyric acid type A receptor subunit epsilon): partial agonist; drug target
- GABRG1 (gamma-aminobutyric acid type A receptor subunit gamma1): partial agonist; drug target
- GABRG2 (gamma-aminobutyric acid type A receptor subunit gamma2): partial agonist; drug target
- GABRG3 (gamma-aminobutyric acid type A receptor subunit gamma3): partial agonist; drug target
- GABRP (gamma-aminobutyric acid type A receptor subunit pi): partial agonist; drug target
- GABRQ (gamma-aminobutyric acid type A receptor subunit theta): partial agonist; drug target
- SV2A (synaptic vesicle glycoprotein 2A): modulator; drug target
- SV2B (synaptic vesicle glycoprotein 2B): modulator; drug target
- SV2C (synaptic vesicle glycoprotein 2C): modulator; drug target
